chorionic trophoblast cell development
Macaca mulatta, Gene Ontology annotations

The process whose specific outcome is the progression of the chorionic trophoblast over time, from its formation to the mature structure. Cell development does not include the steps involved in committing a cell to a specific fate.

Identifier: GO:0060719
Parent terms: is a cell development; part of chorionic trophoblast cell differentiation
Aspect: biological process
Evidence codes: IEA electronic annotation

Genes annotated directly (1):
- ASCL2 (achaete-scute family bHLH transcription factor 2): involved in, IEA
